# decreased protein ubiquitination

Organism: Schizosaccharomyces pombe
Source: PomBase single-locus phenotype annotations

A cellular process phenotype in which the occurrence of ubiquitination of one or more specific proteins, or of specific protein sites, is decreased.

Genes whose perturbation gives this phenotype (1):
- dma1 (mitotic spindle checkpoint ubiquitin ligase Dma1): dma1-I194A,F233A (amino_acid_mutation, Not assayed or wild type, Enzyme assay data) PMID:34674264; dma1-I194A (amino_acid_mutation, Not assayed or wild type, Enzyme assay data) PMID:34674264; dma1-6D/E (amino_acid_mutation, Not assayed or wild type, Enzyme assay data) PMID:34674264

Further genes annotated to more specific terms (17):
- pub1 (HECT-type ubiquitin-protein ligase E3 Pub1)
- ubc4 (ubiquitin-conjugating enzyme Ubc4)
- rhp18 (postreplication repair E3 ubiquitin-protein ligase)
- ubc8 (ubiquitin conjugating enzyme Ubc8)
- uba1 (ubiquitin-activating enzyme E1)
- apc15 (anaphase-promoting complex platform subcomplex scaffold subunit Apc15)
- SPOM_SPAC12B10.01C (ubiquitin-protein ligase E3)
- slx8 (SUMO-targeted ubiquitin-protein ligase E3 Slx8)
- pqr1 (ubiquitin-protein ligase E3)
- mot2 (CCR4-Not complex subunit Mot2)
- any1 (arrestin-related substrate adaptor Any1)
- php4 (CCAAT-binding factor complex repressor Php4)
- rhp6 (ubiquitin-conjugating enzyme E2 2)
- ubr1 (N-end-recognizing protein, UBR ubiquitin-protein ligase E3 Ubr1)
- ubc11 (ubiquitin-conjugating enzyme E2-C Ubc11)
- htb1 (histone H2B Htb1)
- mei2 (RNA-binding protein Mei2)

Identifier: FYPO:0007946
Parent terms: is a abnormal protein ubiquitination
Child terms with annotated genes: decreased protein ubiquitination during vegetative growth (16); decreased protein ubiquitination during nitrogen starvation (1)
